Disease: Frequent falls
Species: Homo sapiens
Database: DisGeNET, all sources
UMLS: C0850703
Class: Finding

Score 0.1 to 0.3 (94):
ACTA1 ADAR SLC25A4 ARSA ASAH1 ATP2B3 COL6A1 COL6A2 COL6A3 COL12A1 DAB1 DMD DYNC1H1 DPAGT1 EIF4G1 FKTN FHL1 B4GALNT1 GBA1 GFPT1 GJB1 GLRA1 GRM1 HADHA HADHB
HINT1 LAMB2 MAPT MRE11 MT-ATP6 MT-TE NEB NEFH PLEC PMP2 POLG PRNP PSAP SDHA SDHB SDHD SGCA SGCG SLC25A1 SNCA STIM1 TAF1 TPM2 TPM3 TTN
VCP COLQ CDK13 NOL3 ARHGEF2 FIG4 MFN2 SCO2 ATP6AP2 GPHN POMT1 KIF1C PDE10A POLG2 CHP1 DNAJC13 PIK3R5 NUP62 GIGYF2 HSPB8 COQ2 GMPPB RRM2B ATL1 GDAP2
MTPAP VPS13D CWF19L1 VPS35 TWNK SCYL1 FKRP FA2H PYROXD1 PANK2 C19orf12 MYPN ALG2 LRRK2 ADSS1 ALG14 RNU12 SDHAF1 CRPPA
